Ferroptosis drivers, FerrDb: gene and evidence
Organism: Homo sapiens

ITPR3: IP3R inhibition protected HK-2 cells from ferroptosis induced by C5b-9 deposition [ITPR3 promotes Ferroptosis; deduced; PMID 37383224]
AGTR2: Similar data were also obtained in blocking AT2R and further analysis showed that AT2R was able to fully induce cell ferroptosis under the same conditions [AGTR2 promotes p53, p53 inhibits SLC7A11, SLC7A11 inhibits ALOX12, ALOX12  promotes Ferroptosis; validated; PMID 36860117]
METTL1: Further results confirmed that METTL1 enhances cell ferroptosis by targeting FTH1 and primary (pri)-miR-26a, promoting their maturity by enhancing RNA stability dependent on m7G methylation [METTL1 promotes miR-26a-5p, miR-26a-5p inhibits FTH1, FTH1 inhibits Ferroptosis; validated; PMID 38040806]
miR-194-5p: Altogether, the abovementioned findings highlighted that down-regulation of miR-194-5p could partially reverse the effect of GA on alleviating neuronal injury in TLE young rats via inhibition of ferroptosis [miR-194-5p promotes PTGS2, PTGS2 promotes Ferroptosis; validated; PMID 36647717]
EDN1: ET-1 provoked ferroptosis in vitro, the response was nullified by the ETA receptor antagonist BQ123 and mitophagy inducer CsA [EDN1 promotes Ferroptosis; validated; PMID 37963542]
EBF3: Knockdown of EBF3 abrogated Bmal1 silencing‐mediated facilitation of RSL3‐induced ferroptosis [EBF3 promotes ALOX15, ALOX15 promotes Ferroptosis; validated; PMID 37271497]
hsa_circ_0057105: Animal studies confirmed that hsa_circ_0057105 increased the metastatic ability and ferroptosis sensitivity of RCC cells in vivo [hsa_circ_0057105 inhibits miR-577, miR-577 inhibits COL1A1, COL1A1 promotes VDAC2, VDAC2 promotes Ferroptosis; validated; PMID 37496319]
ChREP-beta: Quantitative proteomic analysis and experimental verification results suggest that ChREP-β overexpression leads to ferroptosis of renal tubular epithelial cells and kidney injury [ChREP-beta promotes TXNIP, TXNIP promotes Ferroptosis; validated; PMID 36828294]
TXNIP: TXNIP can initiate ferroptosis and eventually contribute to high fructose-induced renal tubular epithelial cell damage [TXNIP promotes Ferroptosis; validated; PMID 36828294]
PPM1K: BT2, Fer-1, and PPM1K knockdown mitigated BCAA induced neuronal ferroptosis [PPM1K inhibits GPX4, GPX4 inhibits Ferroptosis; validated; PMID 37752100]
ZNF8: In addition, we found that overexpression of ZNF8, which is a transcription factor, reduced intracellular miR-552-5p levels and enhanced sensitivity to ferroptosis [ZNF8 inhibits miR-552-5p, miR-552-5p inhibits ACSL4, ACSL4 promotes Ferroptosis; validated; PMID 37126948]
SLC7A11-AS1: SLC7A11-AS1 overexpression diminished SLC7A11 levels, leading to the ferroptosis of MM cells [SLC7A11-AS1 inhibits SLC7A11, SLC7A11 inhibits Ferroptosis; validated; PMID 38001343] Rotavirus-induced lncRNA SLC7A11-AS1 promotes ferroptosis by targeting cystine/glutamate antiporter xCT (SLC7A11) to facilitate virus infection [SLC7A11-AS1 inhibits SLC7A11, SLC7A11 inhibits Ferroptosis; validated; PMID 37923170]
HDAC6: After using the HDAC6 inhibitor, ACY1215, SFN further reduced HDAC6 expression and inhibited ferroptosis, indicating that SFN may inhibit ferroptosis by regulating HDAC6 activity [HDAC6 promotes Ferroptosis; validated; PMID 37620223]
E2F1: Here, we showed that RB1 loss/E2F activation sensitized cancer cells to ferroptosis, a form of regulated cell death driven by iron-dependent lipid peroxidation, by upregulating expression of ACSL4 and enriching ACSL4-dependent arachidonic acid-containing phospholipids, which are key components of ferroptosis execution [E2F1 promotes ACSL4, ACSL4 promotes Ferroptosis; validated; PMID 36928314]
E2F2: Here, we showed that RB1 loss/E2F activation sensitized cancer cells to ferroptosis, a form of regulated cell death driven by iron-dependent lipid peroxidation, by upregulating expression of ACSL4 and enriching ACSL4-dependent arachidonic acid-containing phospholipids, which are key components of ferroptosis execution [E2F2 promotes ACSL4, ACSL4 promotes Ferroptosis; validated; PMID 36928314]
E2F3: Here, we showed that RB1 loss/E2F activation sensitized cancer cells to ferroptosis, a form of regulated cell death driven by iron-dependent lipid peroxidation, by upregulating expression of ACSL4 and enriching ACSL4-dependent arachidonic acid-containing phospholipids, which are key components of ferroptosis execution [E2F3 promotes ACSL4, ACSL4 promotes Ferroptosis; validated; PMID 36928314]
WNT5A: The presence of Wnt5a/Ca2+ signaling ligand Wnt5a protein increased the silica-induced macrophage ferroptosis by activating ER-mediated immunoglobulin heavy chain binding protein (Bip)-C/EBP homology protein (Chop) signaling cascade, reducing the expression of negative regulators of ferroptosis, glutathione peroxidase 4 (Gpx4) and solute carrier family 7 member 11 (Slc7a11), subsequentially increasing lipid peroxidation [WNT5A promotes (Bip/Chop), (Bip/Chop) inhibits GPX4, GPX4 inhibits Ferroptosis, (Bip/Chop) inhibits SLC7A11, SLC7A11 inhibits Ferroptosis; validated; PMID 37075931]
MCOLN1: TRPML1 contributes to antimony-induced nephrotoxicity by initiating ferroptosis via chaperone-mediated autophagy [MCOLN1 inhibits  GPX4, GPX4 inhibits Ferroptosis; validated; PMID 38097005]
KCNQ1OT1: KCNQ1OT1 upregulation aggravated ferroptosis and hepatic injury during I/R [KCNQ1OT1 promotes SRSF1, SRSF1 promotes ACSL4, ACSL4 promotes Ferroptosis; validated; PMID 36717099]
HMGB2: HMGB2 Deficiency Mitigates Abdominal Aortic Aneurysm by Suppressing Ang-II-Caused Ferroptosis and Inflammation via NF- κβ Pathway [HMGB2 promotes NF-κβ, NF-κβ promotes Ferroptosis; validated; PMID 38148870]
ORMDL3: ORMDL3 promoted Alzheimer's disease, and increased oxidative response and ferroptosis in a model of AD [ORMDL3 promotes (PERK/ATF4/HSPA5), (PERK/ATF4/HSPA5) inhibits GPX4, GPX4 inhibits Ferroptosis; validated; PMID 36680386]
TCL6: The knockdown of TCL6 increased HTR-8/SVneo cell viability and invasion but inhibited cell apoptosis, inflammation, and ferroptosis while inhibition of miR-485-5p could reverse this through TFRC regulation [TCL6 inhibits miR-485-5p, miR-485-5p inhibits TFRC, TFRC promotes Ferroptosis; validated; PMID 37420113]
GAS1: GAS1 Promotes Ferroptosis of Liver Cells in Acetaminophen-Induced Acute Liver Failure [GAS1 promotes p53, p53 inhibits SLC7A11, SLC7A11 promotes GPX4, GPX4 inhibits Ferroptosis; validated; PMID 37859699]
PDE4A: Inhibition of PDE4 Decreased Ferroptosis to Alleviate Colitis In Vivo [PDE4A inhibits (PKA/CREB), (PKA/CREB) inhibits Ferroptosis; validated; PMID 37501933]
PDE4B: Inhibition of PDE4 Decreased Ferroptosis to Alleviate Colitis In Vivo [PDE4B inhibits (PKA/CREB), (PKA/CREB) inhibits Ferroptosis; validated; PMID 37501933]
